Organism: Homo sapiens
Source: miEAA, miRWalk GO mature

microRNAs (168):
hsa-miR-93-3p, hsa-miR-24-3p, hsa-miR-378a-5p, hsa-miR-378a-3p, hsa-miR-484, hsa-miR-215-5p, hsa-miR-210-3p, hsa-miR-421, hsa-miR-423-5p, hsa-miR-630, hsa-miR-10a-5p, hsa-miR-130b-3p, hsa-miR-3177-3p, hsa-miR-28-5p, hsa-let-7i-5p, hsa-miR-192-5p, hsa-miR-181c-5p, hsa-miR-449b-5p, hsa-miR-425-3p, hsa-miR-93-5p, hsa-miR-26b-5p, hsa-miR-17-3p, hsa-miR-20a-5p, hsa-miR-449a, hsa-miR-21-5p,
hsa-miR-145-5p, hsa-miR-16-5p, hsa-let-7c-5p, hsa-miR-106a-5p, hsa-miR-31-5p, hsa-miR-769-3p, hsa-miR-369-5p, hsa-miR-1301-3p, hsa-miR-302a-3p, hsa-miR-361-3p, hsa-miR-149-5p, hsa-miR-328-3p, hsa-miR-122-5p, hsa-miR-183-5p, hsa-miR-186-5p, hsa-miR-216a-5p, hsa-miR-935, hsa-miR-502-5p, hsa-let-7f-5p, hsa-miR-744-5p, hsa-miR-141-3p, hsa-miR-1226-3p, hsa-miR-23a-3p, hsa-miR-182-5p, hsa-miR-199a-5p,
hsa-miR-320b, hsa-miR-373-3p, hsa-miR-148b-3p, hsa-miR-15b-5p, hsa-miR-148a-3p, hsa-miR-425-5p, hsa-let-7e-5p, hsa-miR-424-5p, hsa-miR-181b-5p, hsa-miR-342-5p, hsa-miR-503-5p, hsa-miR-29a-3p, hsa-miR-124-3p, hsa-miR-27a-3p, hsa-miR-32-5p, hsa-miR-641, hsa-miR-652-3p, hsa-miR-222-3p, hsa-miR-130b-5p, hsa-miR-103a-3p, hsa-miR-204-5p, hsa-miR-346, hsa-miR-137-3p, hsa-let-7a-5p, hsa-miR-34c-5p,
hsa-miR-101-3p, hsa-mir-31, hsa-miR-335-5p, hsa-miR-217-5p, hsa-miR-218-5p, hsa-miR-30b-5p, hsa-miR-362-3p, hsa-miR-200a-3p, hsa-miR-802, hsa-miR-18a-5p, hsa-miR-200b-3p, hsa-miR-92a-3p, hsa-miR-96-5p, hsa-miR-223-3p, hsa-miR-296-3p, hsa-miR-1914-5p, hsa-miR-126-3p, hsa-miR-199a-3p, hsa-miR-455-3p, hsa-miR-193a-3p, hsa-miR-92b-3p, hsa-miR-505-3p, hsa-miR-2110, hsa-miR-34b-5p, hsa-miR-590-3p,
hsa-miR-663a, hsa-miR-1260b, hsa-miR-138-5p, hsa-miR-99a-5p, hsa-miR-9-5p, hsa-miR-18a-3p, hsa-miR-375-3p, hsa-miR-429, hsa-let-7b-5p, hsa-miR-196b-5p, hsa-miR-615-3p, hsa-miR-29b-3p, hsa-miR-193b-3p, hsa-miR-98-5p, hsa-miR-29c-3p, hsa-miR-1229-3p, hsa-miR-320d, hsa-miR-106b-5p, hsa-miR-520h, hsa-miR-149-3p, hsa-miR-221-3p, hsa-miR-191-5p, hsa-miR-26a-5p, hsa-miR-205-5p, hsa-miR-200c-3p,
hsa-miR-125a-5p, hsa-miR-185-5p, hsa-miR-1296-5p, hsa-miR-19a-3p, hsa-miR-498-5p, hsa-miR-132-3p, hsa-miR-877-3p, hsa-miR-324-5p, hsa-miR-30a-5p, hsa-miR-33a-5p, hsa-miR-34a-5p, hsa-miR-100-5p, hsa-miR-27b-3p, hsa-miR-151a-5p, hsa-miR-340-5p, hsa-miR-146a-5p, hsa-miR-25-3p, hsa-miR-10b-5p, hsa-miR-212-3p, hsa-miR-196a-5p, hsa-miR-324-3p, hsa-miR-30c-5p, hsa-miR-15a-5p, hsa-miR-128-3p, hsa-miR-150-5p,
hsa-miR-7-5p, hsa-miR-127-3p, hsa-miR-320a-3p, hsa-miR-331-3p, hsa-miR-1-3p, hsa-miR-505-5p, hsa-miR-181d-5p, hsa-miR-23b-3p, hsa-miR-760, hsa-miR-330-3p, hsa-miR-125b-5p, hsa-miR-181a-5p, hsa-miR-155-5p, hsa-miR-17-5p, hsa-miR-598-3p, hsa-miR-877-5p, hsa-miR-941, hsa-miR-195-5p

microRNA set: GO0003714 transcription corepressor activity
